# PMC2810662-gb-2009-10-11-r121-S6.XLSX-Sheet2-SMAD4 SMAD4

Organism: Homo sapiens
Source: Enrichr library Rummagene transcription factors
Set type: gene sets mined from supplementary tables of open-access papers
Resource: https://rummagene.com/

Genes (13):
- HOXA13 (homeobox A13)
- SPIB (Spi-B transcription factor)
- MAFB (MAF bZIP transcription factor B)
- NFATC2 (nuclear factor of activated T cells 2)
- ID1 (inhibitor of DNA binding 1)
- STAT3 (signal transducer and activator of transcription 3)
- KLF4 (KLF transcription factor 4)
- PRDM1 (PR/SET domain 1)
- PPARG (peroxisome proliferator activated receptor gamma)
- RARA (retinoic acid receptor alpha)
- RARG (retinoic acid receptor gamma)
- ELK1 (ETS transcription factor ELK1)
- SNAI3 (snail family transcriptional repressor 3)

Study: PMC2810662
